Gene list: bnip3
Species: Homo sapiens
Database: Harmonizome dataset GeneRIF Biological Term Annotations
Description: BCL2/adenovirus E1B 19kDa interacting protein 3. This gene is encodes a mitochondrial protein that contains a BH3 domain and acts as a pro-apoptotic factor. The encoded protein interacts with anti-apoptotic proteins, including the E1B 19 kDa protein and Bcl2. This gene is silenced in tumors by DNA methylation. [provided by RefSeq, Dec 2014] (NCBI Entrez Gene Database, 664)
Set type: biological term
Association: gene-biological term associations from literature-supported statements describing functions of genes
Measurement: association by literature curation

Genes (51):
- ACAA2 (acetyl-CoA acyltransferase 2)
- BCL2L1 (BCL2 like 1)
- BCL2L13 (BCL2 like 13)
- BECN1 (beclin 1)
- BNIP1 (BCL2 interacting protein 1)
- BNIP3 (BCL2 interacting protein 3)
- BNIP3L (BCL2 interacting protein 3 like)
- CA9 (carbonic anhydrase 9)
- CASP6 (caspase 6)
- CDH1 (cadherin 1)
- CHFR (checkpoint with forkhead and ring finger domains)
- DAPK1 (death associated protein kinase 1)
- DNMT1 (DNA methyltransferase 1)
- E2F1 (E2F transcription factor 1)
- EPAS1 (endothelial PAS domain protein 1)
- FOLH1 (folate hydrolase 1)
- GSTP1 (glutathione S-transferase pi 1)
- HDAC1 (histone deacetylase 1)
- HIF1A (hypoxia inducible factor 1 subunit alpha)
- HSPB1 (heat shock protein family B (small) member 1)
- HTT (huntingtin)
- IER3 (immediate early response 3)
- MAP1LC3A (microtubule associated protein 1 light chain 3 alpha)
- MIR210 (microRNA 210)
- MMP14 (matrix metallopeptidase 14)
- MTOR (mechanistic target of rapamycin kinase)
- MTRR (5-methyltetrahydrofolate-homocysteine methyltransferase reductase)
- OPA1 (OPA1 mitochondrial dynamin like GTPase)
- PLAGL2 (PLAG1 like zinc finger 2)
- PRKAA1 (protein kinase AMP-activated catalytic subunit alpha 1)
- PRKAB1 (protein kinase AMP-activated non-catalytic subunit beta 1)
- RASSF1 (Ras association domain family member 1)
- RB1 (RB transcriptional corepressor 1)
- RHEB (Ras homolog, mTORC1 binding)
- S100A4 (S100 calcium binding protein A4)
- S100A8 (S100 calcium binding protein A8)
- S100A9 (S100 calcium binding protein A9)
- SELENOW (selenoprotein W)
- SHMT1 (serine hydroxymethyltransferase 1)
- SIM2 (SIM bHLH transcription factor 2)
- SOD3 (superoxide dismutase 3)
- SPATA18 (spermatogenesis associated 18)
- TGM2 (transglutaminase 2)
- TNF (tumor necrosis factor)
- TNFRSF10B (TNF receptor superfamily member 10b)
- TNFSF10 (TNF superfamily member 10)
- TP53 (tumor protein p53)
- TTK (TTK protein kinase)
- TYMP (thymidine phosphorylase)
- ULK1 (unc-51 like autophagy activating kinase 1)
- VEGFA (vascular endothelial growth factor A)
